hsa-miR-4734
Homo sapiens, Harmonizome dataset TargetScan Predicted Nonconserved microRNA Targets

Link: http://www.targetscan.org/cgi-bin/targetscan/vert_70/targetscan.cgi?mirg=hsa-miR-4734
Set type: microRNA
Association: target gene-microRNA associations predicted using nonconserved miRNA seed sequences
Measurement: association by computational motif search

Genes (138):
ARTN, NINL, CHTF18, TNN, KIAA1671, CSAD, LYL1, MED11, SAMD9L, ZFAT, NOXRED1, PLGLB1, COL11A2, KYAT1, PLGLB2, DNAJA3, ZNF561-AS1, COL6A6, ANKRD54, METTL6, ANKRD52, CSF1, WDR20, UBE2E2, ISLR2,
MTNAP1, CD8A, ELMOD3, PRMT1, SLC15A1, CYP21A2, TRPC5, DACT2, PTMA, GMDS, PTOV1, PHKA2, TMEM185A, BATF, RASGEF1C, NFATC1, PPP1R3G, CACNA1A, CLUH, EPHB4, RCN1, PTPN1, FADS2, GIGYF1, SLC38A12,
DOHH, COL6A1, SSTR2, RGMA, GRAMD4, LARP4B, STX16, LRCH1, BMP7, CPSF4, TBC1D25, PARG, ALOX15B, ZNF607, REEP2, FXYD1, LTBP3, HMX2, CCNYL1, RXRB, YDJC, USP20, YKT6, TLCD3A, ZZEF1,
HECTD3, RHPN1, NAA60, ZNF385C, DES, SDC1, JRK, MCRIP1, PRKX, RNF216, SOAT1, KBTBD11, ST7, TAPBP, MAPK8IP3, HOXB13, RTN4RL1, INSIG1, CUL1, LCA5, TRARG1, FOXL1, SORCS2, TLE3, ISCA2,
AP5B1, MAMLD1, FAM78A, C16orf82, ALG1, RAB20, SF3B2, HCP5, YIPF3, TRIM4, TMEM200B, ECM1, IL17REL, COL5A1, RALGPS1, FLCN, TCERG1L, LRRC59, MIDEAS, ANKRD13A, LDAF1, SLC35A2, NCLN, ELAC2, NPB,
CTSA, MYO1A, TENM4, SMG1, DRC7, CCDC9B, SLC35B4, ELP3, FGD5, ALS2CL, USP36, HAP1, TOM1L2
